Organism: Caenorhabditis elegans
Source: Alliance of Genome Resources curated wild-type expression

Genes expressed here (1):
- lin-29 (C2H2-type domain-containing protein;Zinc finger transcription factor lin-29): (Nematoda Life Stage, immunohistochemistry) PMID:9986728

Structure: B.ara
post-embryonic cell of pedigree B.ara
Identifier: WBbt:0007060
Parent terms: is a post-embryonic cell
